# restless legs syndrome

Organism: Homo sapiens
Source: DISEASES (Jensen lab), experiments channel; confidence from 1 to 5

A central nervous system disease characterized by throbbing, pulling creeping or other unpleasant sensations in the legs and the irresistible urge to move them.

Genes annotated directly: confidence 2, TIGA (25):
PRAC2, RGS19, CMTR1, MYT1, MAP2K5, CCDC148, ZFAND3, PRAC1, PCMTD2, HOXB6, CCDC167, HOXB3, TTLL6, PTPRD, TOX3, HOXB7, MEIS1, SKOR1, HOXB13, HOXB8, HOXB9, BTBD9, NPBWR2, LKAAEAR1, TCEA2

Genes annotated directly: confidence 1, TIGA (10):
- ATP2C1 (ATPase secretory pathway Ca2+ transporting 1)
- NUP37 (nucleoporin 37)
- PIK3R4 (phosphoinositide-3-kinase regulatory subunit 4)
- PMCH (pro-melanin concentrating hormone)
- SUMF1 (sulfatase modifying factor 1)
- TEX47 (testis expressed 47)
- SEMA6D (semaphorin 6D)
- CRBN (cereblon)
- ZNF804B (zinc finger protein 804B)
- PARPBP (PARP1 binding protein)

Identifier: DOID:0050425
Synonyms: Ekbom syndrome; hereditary acromelalgia; PERIODIC LIMB MOVEMENTS IN SLEEP; Restless Legs; Restless Leg Syndrome; WED
Parent terms: is a syndrome; is a Intrinsic Sleep Disorders; is a Parasomnias
